Disease: Neoplasms
Species: Homo sapiens
Database: DisGeNET, curated associations
UMLS: C0027651
Class: Neoplastic Process

Associated genes (68):
- ATM (ATM serine/threonine kinase): score 0.50; CTD; 1 papers
- BRCA1 (BRCA1 DNA repair associated): score 0.50; CTD; 1 papers
- CDKN2A (cyclin dependent kinase inhibitor 2A): score 0.50; CTD; 2 papers
- CSF1R (colony stimulating factor 1 receptor): score 0.50; CTD; 1 papers
- MYC (MYC proto-oncogene, bHLH transcription factor): score 0.50; CTD; 1 papers
- TERT (telomerase reverse transcriptase): score 0.50; CTD; 1 papers
- NAT1 (N-acetyltransferase 1): score 0.40; CTD; 1 papers
- AHR (aryl hydrocarbon receptor): score 0.40; CTD; 1 papers
- CAT (catalase): score 0.40; CTD; 1 papers
- ATF2 (activating transcription factor 2): score 0.40; CTD; 1 papers
- NQO1 (NAD(P)H quinone dehydrogenase 1): score 0.40; CTD; 1 papers
- E2F1 (E2F transcription factor 1): score 0.40; CTD; 1 papers
- EPHA2 (EPH receptor A2): score 0.40; CTD; 1 papers
- ERCC1 (ERCC excision repair 1, endonuclease non-catalytic subunit): score 0.40; CTD; 1 papers
- FASN (fatty acid synthase): score 0.40; CTD; 1 papers
- GLP1R (glucagon like peptide 1 receptor): score 0.40; CTD; 1 papers
- GPX3 (glutathione peroxidase 3): score 0.40; CTD; 1 papers
- GSTT1 (glutathione S-transferase theta 1): score 0.40; CTD; 1 papers
- HSF1 (heat shock transcription factor 1): score 0.40; CTD; 1 papers
- ID1 (inhibitor of DNA binding 1): score 0.40; CTD; 1 papers
- IL1B (interleukin 1 beta): score 0.40; CTD; 1 papers
- IL2 (interleukin 2): score 0.40; CTD; 1 papers
- IL18 (interleukin 18): score 0.40; CTD; 1 papers
- KCNH2 (potassium voltage-gated channel subfamily H member 2): score 0.40; CTD; 1 papers
- KRAS (KRas proto-oncogene, GTPase): score 0.40; CTD; 2 papers
- LCN2 (lipocalin 2): score 0.40; CTD; 1 papers
- NOS3 (nitric oxide synthase 3): score 0.40; CTD; 1 papers
- ABCB1 (ATP binding cassette subfamily B member 1): score 0.40; CTD; 1 papers
- PLAUR (plasminogen activator, urokinase receptor): score 0.40; CTD; 1 papers
- PPARA (peroxisome proliferator activated receptor alpha): score 0.40; CTD; 1 papers
- PTGS2 (prostaglandin-endoperoxide synthase 2): score 0.40; CTD; 1 papers
- SKP2 (S-phase kinase associated protein 2): score 0.40; CTD; 1 papers
- SLC5A5 (solute carrier family 5 member 5): score 0.40; CTD; 1 papers
- SOD2 (superoxide dismutase 2): score 0.40; CTD; 6 papers
- SRF (serum response factor): score 0.40; CTD; 1 papers
- SST (somatostatin): score 0.40; CTD; 1 papers
- TOP1 (DNA topoisomerase I): score 0.40; CTD; 1 papers
- KDM6A (lysine demethylase 6A): score 0.40; CTD; 1 papers
- VDR (vitamin D receptor): score 0.40; CTD; 1 papers
- VEGFA (vascular endothelial growth factor A): score 0.40; CTD; 1 papers
- TRPV1 (transient receptor potential cation channel subfamily V member 1): score 0.40; CTD; 1 papers
- YY1 (YY1 transcription factor): score 0.40; CTD; 1 papers
- HMGA2 (high mobility group AT-hook 2): score 0.40; CTD; 1 papers
- TNFRSF10A (TNF receptor superfamily member 10a): score 0.40; CTD; 1 papers
- APOBEC3B (apolipoprotein B mRNA editing enzyme catalytic subunit 3B): score 0.40; CTD; 1 papers
- MSLN (mesothelin): score 0.40; CTD; 1 papers
- DLC1 (DLC1 Rho GTPase activating protein): score 0.40; CTD; 1 papers
- AKR1B10 (aldo-keto reductase family 1 member B10): score 0.40; CTD; 1 papers
- LIN28A (lin-28 RNA binding posttranscriptional regulator A): score 0.40; CTD; 1 papers
- LIN28B (lin-28 RNA binding posttranscriptional regulator B): score 0.40; CTD; 1 papers
- OCLN (occludin): score 0.40; CTD; 1 papers
- LTF (lactotransferrin): score 0.39; CTD; 1 papers
- CAPN1 (calpain 1): score 0.38; CTD; 1 papers
- MIR129-2 (microRNA 129-2): score 0.37; CTD; 1 papers
- CITED2 (Cbp/p300 interacting transactivator with ED-rich tail 2): score 0.36; CTD; 1 papers
- APOBEC3A (apolipoprotein B mRNA editing enzyme catalytic subunit 3A): score 0.36; CTD; 1 papers
- NACC1 (nucleus accumbens associated 1): score 0.35; CTD; 1 papers
- PDIA3 (protein disulfide isomerase family A member 3): score 0.34; CTD; 1 papers
- GPR55 (G protein-coupled receptor 55): score 0.34; CTD; 1 papers
- GSTO1 (glutathione S-transferase omega 1): score 0.34; CTD; 1 papers
- BIRC6 (baculoviral IAP repeat containing 6): score 0.34; CTD; 1 papers
- ENOX2 (ecto-NOX disulfide-thiol exchanger 2): score 0.31; CTD; 1 papers
- ARHGAP45 (Rho GTPase activating protein 45): score 0.31; CTD; 1 papers
- DNAJC10 (DnaJ heat shock protein family (Hsp40) member C10): score 0.31; CTD; 1 papers
- SNORD50A (small nucleolar RNA, C/D box 50A): score 0.30; CTD; 1 papers
- WDR74 (WD repeat domain 74): score 0.30; CTD; 1 papers
- PLEKHS1 (pleckstrin homology domain containing S1): score 0.30; CTD; 1 papers
- SNORD50B (small nucleolar RNA, C/D box 50B): score 0.30; CTD; 1 papers
